hsa-miR-3140-3p
Homo sapiens, DIANA-TarBase v9

Targets supported by CLASH, PAR-CLIP (1):
H2BC5

Targets supported by PAR-CLIP (175):
ZNF638, ZNF254, GLO1, MID1IP1, CAPNS1, TBL1XR1, STC2, RYBP, TET1, DCAF8, MOV10, PIM1, RBCK1, NDUFA8, MACF1, RGS9, SBDS, BBX, NSMCE3, CPT2, S1PR1, ZNF703, RBM12, SPOPL, ETV3,
H2BC7, C5orf24, USF3, HSPA4, NUCLEOLIN, SRSF6, CPEB2, ZNF878, PFKFB4, MMACHC, TAB3, RCC2, SAMD9L, ATP5PO, H4C3, CHAMP1, BICDL1, BUB3, CTTNBP2NL, YWHAH, CMTM4, DHX15, KHDRBS1, RBPJ, TMED4,
SFT2D1, FAM184A, CALU, MTMR9, ENO1, CADM1, KMT2D, HNRNPU, CELF1, CDYL, MCM3, ZNF148, FNDC3A, DDX21, ASH1L, MYH2, SON, MYH13, LMBRD2, PURA, TPBG, NUP155, CLIP1, MOB4, NFE2L2,
SLC35G1, H2AC21, SRSF2, MAPRE2, ETS1, RFX7, MZT1, PHKB, YES1, CLDND1, CEP57, CHD9, ZC3H14, RAB14, NKAP, ZNF616, TAF7, BTG2, KDM6A, MCRS1, FAM217B, NUFIP2, C6orf120, TCP1, PRDM4,
H2BC4, GNAS, ATP5F1C, TSSK2, HNRNPR, SNX3, STIL, LDHA, RIC1, ZNF827, SCIN, SERBP1, CSNK1A1, DNAJC21, SCAMP1, KHDC4, ZBTB20, CRK, SMARCC1, CDK6, SLC35E2B, ATP1B1, CDK13, UHMK1, TOR1AIP2,
KIF5B, COPS2, RAB10, ENSG00000173867, C21orf91, TAOK1, ANKRD33B, WASF1, SBNO1, SLC38A2, IGF1R, H2BC21, GRAMD1A, CPEB3, KLF10, TCERG1, TICRR, STK38L, SPRED1, SOCS5, NKRF, JAK1, PKIA, KIF23, ARRDC3,
SLC35F5, H3C10, LSM3, H4C8, INO80D, SH3BGRL, AAR2, OGT, ITSN2, SLC60A2, KLHL15, PRC1, ANKHD1-EIF4EBP3, FOXC1, H2AC11, LTA4H, NIN, SARAF, RNF157, UBQLN1, ZFP36L1, ARHGEF11, DDHD1, HNRNPA2B1, SRC
